# Atrioventricular Block

Organism: Homo sapiens
Source: DisGeNET, all sources
Class: Disease or Syndrome

Score 0.3 or more (2):
LMNA, GNAI2

Score 0.1 to 0.3 (27):
SCN5A, DES, KCNH2, KCNQ1, PRKAG2, TTN, TRPM4, ACADVL, AGXT, CACNA2D1, SLC25A20, EMD, FHL1, GLA, GPX4, KCNJ2, KCNJ5, MMP2, MMP14, MTM1, MYBPC3, SCN4B, TTR, POPDC1, SYNE2,
SYNE1, TMEM43

Score below 0.1, mostly text-mined (34):
NKX2-5, ARSD, CALR, TRIM21, TBX5, TDP2, APRT, RHOA, CACNA1C, CALCR, CAV1, CUX1, FLT4, GATA4, GNB2, ITGAM, KRT5, MFAP1, PITX2, PKD2, SCN10A, SLC6A8, SSB, TBX6, TBX3,
PKD2L1, HCN4, GJC1, TOPORS, ARFGEF1, SDS, SMUG1, ARID2, MIR19B1

UMLS: C0004245
